Organism: Homo sapiens
Source: Probes & Drugs

Targets (10):
- NFKB1 (nuclear factor kappa B subunit 1): biochemical pActivity 5.5
- CYP2C9 (cytochrome P450 family 2 subfamily C member 9): biochemical pActivity 5.4
- HSD17B10 (hydroxysteroid 17-beta dehydrogenase 10): biochemical pActivity 4.4
- TSHR (thyroid stimulating hormone receptor): biochemical pActivity 5.8
- CYP1A2 (cytochrome P450 family 1 subfamily A member 2): biochemical pActivity 4.9
- CYP2C19 (cytochrome P450 family 2 subfamily C member 19): biochemical pActivity 6.0
- LMNA (lamin A/C): biochemical pActivity 7.1
- CHRM1 (cholinergic receptor muscarinic 1): biochemical pActivity 5.6
- LEF: biochemical pActivity 6.0
- CYP3A4 (cytochrome P450 family 3 subfamily A member 4): biochemical pActivity 5.4

Compound: PD071069
